# Arterial Endothelial Cell (id:45)

Organism: Homo sapiens
Source: Enrichr library HuBMAP ASCT plus B augmented w RNAseq Coexpression
Set type: marker genes of a cell type
Resource: https://hubmapconsortium.github.io/ccf-asct-reporter/

Genes (101):
SULF1, C1QTNF5, IL33, SMOC2, COL21A1, COL5A2, SOX17, LYVE1, DCN, TDRD10, EDNRA, VWF, COL4A2, ITGA9, CXCL12, PLXNA2, FAT4, HTRA1, OLFML3, MMP2, ADAMTS1, TMEM100, CALD1, FIBIN, BGN,
LUM, COL1A2, CDH5, BMX, ADGRF5, COL3A1, ECSCR, PARD3B, SPARCL1, ADGRL2, PRRX1, ARHGEF15, CYYR1, PDGFRA, ROBO4, RASL12, TIMP3, DPYSL3, GJA5, GJA4, EFEMP1, TMEM47, DKK2, TEK, ZNF423,
POSTN, SLCO2A1, SFRP1, FMOD, LAMA4, FSTL1, DPT, RAMP2, ACVRL1, CLEC14A, SHROOM4, AQP1, MEOX2, PLPP3, COL4A1, RUNX1T1, ISLR, FBXL7, COL14A1, HEPH, LMOD1, ADAMTS9, KDR, ADGRL4, MXRA5,
RHOJ, MEDAG, RGS5, EFNB2, CDH11, SRPX, LDB2, IGFBP5, PCDH18, CCDC3, NES, EDNRB, PLSCR4, APLNR, HMCN1, PRKG1, FBN1, PTPRB, FRZB, SPARC, PTPN21, GJA1, SLIT2, PDZRN3, MMRN2,
ANGPTL2
